# short glycerophospholipids

Organism: Schizosaccharomyces pombe
Source: PomBase single-locus phenotype annotations

A cell phenotype observed in the vegetative growth phase of the life cycle in which the cell contains glycerophospholipids that have shorter fatty acid chain residues than normal.

Genes whose perturbation gives this phenotype (1):
- mga2 (IPT/TIG ankyrin repeat-containing transcription regulator): mga2delta (deletion, Substance quantification) PMID:27053105

Identifier: FYPO:0005581
Synonyms: decreased glycerophospholipid fatty acid chain length; reduced glycerophospholipid fatty acid chain length; short glycerophospholipids during vegetative growth
Parent terms: is a abnormal vegetative cell phenotype
